Gene list: Poncet-Spiegler's cylindroma
Species: Homo sapiens
Database: Enrichr library Rare Diseases AutoRIF ARCHS4 Predictions
Set type: genes associated with a disease
Resource: https://amp.pharm.mssm.edu/geneshot/

Genes (200):
ABCC1, ABL1, ACIN1, ACTN1, ACTN4, AKT1, AKT1S1, ANAPC2, ANKRD52, AP3D1, APH1A, ARFGAP1, ARHGEF11, ARHGEF2, ATXN2L, ATXN7L3, BAG6, BCL9L, BLTP2, CALR, CANT1, CAPN1, CAPNS1, CARM1, CCAR2,
CCDC71, CD81, CDC42BPB, CENPB, CHMP4B, CHPF2, CIC, CLCN7, CLPTM1, CMTR1, CNOT12, CNOT3, CTDSP2, CTNNA1, DCAF15, DLST, DNM2, DVL3, EIF3B, EIF4G1, EIF4H, ERF, FAM120A, FBRS, FBXL19,
FLII, FLNA, FOSL2, FURIN, GAK, GALNT2, GANAB, GATAD2A, GCN1, GNB1, GNB2, GPR107, GRINA, GTF3C1, HDLBP, HNRNPL, HNRNPUL1, HTT, HUWE1, IER3, INF2, INPPL1, INTS1, ISY1-RAB43, ITGB5,
KDM5C, KHNYN, KHSRP, KLF16, LAMC1, LAMP1, LASP1, LMNA, LMNB2, LRP1, LRP10, LRRC59, MAPKAP1, MAPKAPK2, MGAT1, MGAT4B, MICALL1, MINK1, MMP14, MOGS, MPRIP, MYH9, MYO1C, MYO9B, MYOF,
NACC1, NAGLU, NCOR2, NDST1, NECTIN2, NELFB, NFE2L1, NFKB2, NIBAN2, NOP9, NUCB1, OGFR, P4HB, PCNX3, PFKFB3, PHRF1, PIEZO1, PKM, PLCB3, PLEKHM2, PLXNB2, PNPLA6, POLR2A, POM121, PPARD,
PPP6R1, PRKCSH, PRPF19, PRPF8, PRRC2A, PSMD3, PTBP1, PTPA, PTPN23, RAB35, RAB5C, RAD23B, RAPGEF1, RARG, REXO1, RRBP1, RUSF1, SART1, SBF1, SBNO2, SCAF1, SCRIB, SDF4, SEC16A, SEC61A1,
SELENON, SENP3, SEPTIN9, SF1, SHC1, SKI, SLC12A4, SLC39A7, SLC4A2, SMG5, SNX33, SNX9, SPSB1, SRC, SRCAP, SRRM2, STRN4, SUPT6H, SURF4, SZRD1, TAOK2, TBC1D2B, TBC1D9B, TFE3, TICAM1,
TIMP2, TJP2, TLN1, TMEM259, TMEM63B, TNIP1, TPM4, TRAF7, TRAPPC10, TRIM25, TRIM28, TRIP10, TRRAP, TTYH3, U2AF2, UBE2Z, UBTF, UPF1, WDR1, XAB2, YKT6, ZC3H12A, ZC3H7B, ZDHHC5, ZNF865
